# 7-methylguanosine mRNA capping (GO:0006370)

Organism: Mus musculus
Source: miEAA, GO Annotations indirect mature

microRNAs (6):
- mmu-miR-17-5p
- mmu-miR-19b-3p
- mmu-miR-1192
- mmu-miR-664-3p
- mmu-miR-409-3p
- mmu-miR-495-3p
